Disease: Spinal Cord Injuries
Species: Homo sapiens
Database: Comparative Toxicogenomics Database
Identifier: MESH:D013119

Therapeutic target genes (3):
- SOD1 (superoxide dismutase 1): PMID 17457363
- P2RX7 (purinergic receptor P2X 7): PMID 15258577
- AKT1S1 (AKT1 substrate 1): PMID 17457363

Marker or mechanism genes (15):
- PARP1 (poly(ADP-ribose) polymerase 1): PMID 15696051
- XBP1 (X-box binding protein 1): PMID 29793971
- VEGFA (vascular endothelial growth factor A): PMID 21092735
- HIF1A (hypoxia inducible factor 1 subunit alpha): PMID 21092735
- AMBRA1 (autophagy and beclin 1 regulator 1): PMID 29793971
- AQP4 (aquaporin 4): PMID 21092735
- CASP3 (caspase 3): PMID 14588118
- PPP1R15A (protein phosphatase 1 regulatory subunit 15A): PMID 29793971
- MAP1LC3B (microtubule associated protein 1 light chain 3 beta): PMID 29793971
- ATG5 (autophagy related 5): PMID 29793971
- DDIT3 (DNA damage inducible transcript 3): PMID 29793971
- SQSTM1 (sequestosome 1): PMID 29793971
- BECN1 (beclin 1): PMID 29793971
- ATF4 (activating transcription factor 4): PMID 29793971
- AQP1 (aquaporin 1 (Colton blood group)): PMID 21092735
